Organism: Caenorhabditis elegans
Source: Gene Ontology annotations
Aspect: cellular component
Evidence codes: IBA biological aspect of ancestor; IDA direct assay

Genes annotated directly (4):
- nfm-1 (FERM domain-containing protein): is active in, IBA
- rin-1 (Protein kinase domain-containing protein;Protein sprint;Rab-GAP TBC domain-containing protein;SH2 domain-containing protein;TLDc domain-containing protein;VPS9 domain-containing protein): located in, IDA PMID:23900541
- nab-1 (Neurabin-1): is active in, IBA
- erm-1 (Moesin/ezrin/radixin homolog 1): is active in, IBA

Further genes annotated to more specific terms (1):
- F54F2.7 (uncharacterized protein)

GO term: filopodium
Thin, stiff, actin-based protrusion extended by the leading edge of a motile cell such as a crawling fibroblast or amoeba, or an axonal or dendritic growth cone, or a dendritic shaft.
Identifier: GO:0030175
Parent terms: is a actin-based cell projection
Child terms with annotated genes: filopodium tip (1)
